Transcription factor: ESX1 (ESX homeobox 1)
Species: Homo sapiens
Database: ChEA3 tissue library, brain
Content: genes co-expressed with the factor in samples of this tissue

Co-expressed genes (300):
KRT16P5 DUX4L20 DUX4L22 DUX4L23 DUX4L24 OR56A3 OR10Q1 RP11-670E13.3 LA16C-60G3.6 RP11-754I20.1 MTCYBP27 OR13Z2P IFNL2 RP11-179A10.3 PRR20A PRR20B PRR20D PRR20E VN1R35P RP11-79C23.1 RPS2P25 FAM231A RP11-359P18.7 HLA-DRB9 HSPE1P24
RP11-807H22.6 RP1-127L4.10 RP11-265D20.1 AC010184.1 RP11-655G22.2 RP11-752P2.1 RP11-170L3.5 MTCO2P24 DUX4L8 HOMER2P1 OR5B10P AC114812.5 MTND6P14 RP11-213L8.1 RP11-665E10.3 CTC-281M20.3 SEPTIN14P1 OR10AG1 RP11-272G22.1 CHCHD2P1 MPTX1 RP5-905H7.4 IFNL3 IZUMO1R RP11-80N2.2
AC013268.4 RP11-160C18.4 OR2A25 XXBAC-BPG248L24.10 PRYP4 OR4K4P RP13-77O11.11 OR52N5 RP11-616M22.9 RP11-541G7.4 HIGD1AP4 RARRES2P8 CTC-369M3.1 CTD-3073N11.5 XGY1 MGAT2P1 GU182351.11 PHKG1P4 SSR1P1 OR5H1 AC003958.1 KRT41P PRR20C AC136352.1 RP5-891H21.1
RP11-360O19.1 OR7H2P OR5M7P RP13-34L8.7 RP11-815I9.3 AC006133.7 OR2A41P RP11-344N17.15 MRPS6P4 AC003958.6 SPDYE13 XXBAC-BPG170G13.31 TOMM22P3 YPEL5P1 MTCO3P1 UGT1A2P RP11-843B15.1 AC074033.1 DUX4L12 RP11-81H14.4 RP11-5P18.3 AP000350.8 RP11-382A18.3 LL22NC03-84E4.11 OR5M14P
PRR20FP RP11-485B17.3 RP11-510P12.1 HCG19P RP11-586K12.5 RPL7AP13 ZNF736P2Y RP11-340I6.11 OR1M4P RP1-43O17.1 PPP1R26P5 RP5-1004I9.2 RP11-529A4.10 DEFA9P MTND1P7 RP11-470B22.1 RP11-118E9.1 RP11-313I2.6 RP11-472F21.1 RP11-539E17.3 RP11-564H18.1 RP11-552E4.4 TSPY18P TSPY19P MKNK2P1
GU182352.4 RP11-373F14.1 RP11-760D2.9 IGHJ1P IGLV3-30 GU182353.5 GU182355.5 AC005042.1 AC006499.9 AC008622.1 AC010518.2 AC011380.1 AC012363.1 AC016734.1 AC022210.1 AC026449.1 AC055866.1 AC063956.1 AC063956.2 AC069499.1 AC073130.2 AC098784.1 AC104581.1 AC105009.1 AL135842.1
AL138751.1 AL158839.1 AL162426.1 AL356135.1 AP001888.1 CH17-184J24.5 CR759815.1 CR847794.1 CT476828.15 CT476828.7 CT476828.8 GU182339.12 GU182339.6 GU182343.5 GU182347.12 GU182352.6 GU182354.3 GU182354.5 GU182358.3 IGHD1-1 IGHD1-14 IGHD1-20 IGHD1-26 IGHD1-7 IGHD1OR15-1A
IGHD1OR15-1B IGHD2-15 IGHD2-2 IGHD2-21 IGHD2-8 IGHD3-16 IGHD3-22 IGHD3-3 IGHD3-9 IGHD4-11 IGHD4-17 IGHD4-23 IGHD4-4 IGHD4OR15-4A IGHD4OR15-4B IGHD5-12 IGHD5-18 IGHD5-24 IGHD5-5 IGHD5OR15-5A IGHD5OR15-5B IGHD6-13 IGHD6-19 IGHD6-25 IGHD6-6
IGHD7-27 IGHVIII-22-2 MICG NMTRS-TGA3-1 RP1-66C13.2 RP11-145M9.2 RP11-157B13.10 RP11-324E6.8 RP11-467N20.8 RP4-655C5.7 RP6-166C19.18 RP6-166C19.23 TEX28P1 TEX28P2 TRBD1 TRDD1 TRDD2 TRDD3 USP9YP24 VN1R105P WI2-1043J20.1 XXBAC-BCX105G6.11 ZNF736P12Y IGHD2OR15-2A IGHD2OR15-2B
ELOCP12 ELOCP6 RP11-1437A8.2 GU182360.3 RP11-395E19.5 RP11-586K12.7 KRT18P53 AL049872.1 AC018902.1 RP11-510N19.3 RP11-468N14.3 TSPY16P AC007322.5 REXO1L9P CH17-184J24.3 CH17-184J24.4 CH17-220P3.1 CH17-220P3.2 CH17-220P3.3 ELOCP35 RP11-453N3.7 RP5-1021I20.7 IGKV2-36 USP9YP15 TRBJ2-1
CTD-3216D2.4 MTND1P1 RP11-651H2.1 RP11-147B8.3 TSPY21P RP11-434J24.3 IGHVII-67-1 RP11-163I18.2 RP11-475F14.1 IGLJ4 RP11-485B17.12 RP11-429G17.2 IGHVIII-26-1 RP6-166C19.17 RP6-166C19.20 TAAR7P AC009121.1 RP1-249C1.1 LL22NC03-102D1.16 IGHV1-14 IGHVIII-67-3 AC010518.3 RP11-790L1.3 IGHV3-65 IGHVII-65-1
MTND2P3 RP11-467N20.11 RP11-317O24.3 ZYXP1 HSFY7P HSFY8P IGHJ2P AC078974.2 IGLJ5 LCE3B RP11-56L13.6 RP1-300I2.3 IGKV2D-36 CDY2B RP11-736K12.1 IGKV2-4 AC009969.1 RP5-901A4.5 RP11-417P24.1 RP11-443C10.3 RP11-390C19.1 RP1-43O17.2 RP11-448N11.3 RP11-726G23.6 RP11-373F14.2
